# increased seminal vesicle weight

Organism: Mus musculus
Source: Mouse Genome Informatics, Mammalian Phenotype annotations of single-gene genotypes

increase in the weight of one or both of the two folded, sac shaped, glands that is a diverticulum of the ductus deferens

Genes whose perturbation gives this phenotype (9):
- Prl3c1 (prolactin family 3, subfamily c, member 1): Prl3c1<tm1(KOMP)Vlcg>/Prl3c1<tm1(KOMP)Vlcg> PMID:28576872
- Chst8 (carbohydrate sulfotransferase 8): Chst8<tm1.1Jub>/Chst8<tm1.1Jub> PMID:18431515
- Lhcgr (luteinizing hormone/choriogonadotropin receptor): Lhcgr<tm1.1Pnara>/Lhcgr<+> PMID:23861372
- Csnk1g2 (casein kinase 1, gamma 2): Csnk1g2<em1Xidw>/Csnk1g2<em1Xidw> PMID:33206046
- Aff4 (AF4/FMR2 family, member 4): Aff4<tm1Nosa>/Aff4<tm1Nosa> PMID:16024815
- Sult1e1 (sulfotransferase family 1E, member 1): Sult1e1<tm1Song>/Sult1e1<tm1Song> PMID:11713234
- Cyp19a1 (cytochrome P450, family 19, subfamily a, polypeptide 1): Cyp19a1<tm1Esi>/Cyp19a1<tm1Esi> PMID:9618522; Cyp19a1<tm1Toda>/Cyp19a1<tm1Toda> PMID:11162635
- Cxcr2 (C-X-C motif chemokine receptor 2): Cxcr2<tm1Mwm>/Cxcr2<tm1Mwm> PMID:16094689
- Prlr (prolactin receptor): Prlr<tm1Cnp>/Prlr<tm1Cnp> PMID:12810576

Identifier: MP:0004909
Synonyms: increased seminal gland weight
Parent terms: is a enlarged seminal vesicle; is a abnormal seminal vesicle weight
